Organism: Mus musculus
Source: miEAA, GO Annotations indirect mature

microRNAs (2):
mmu-miR-125b-5p, mmu-miR-340-5p

microRNA set: mRNA localization resulting in post-transcriptional regulation of gene expression (GO:0010609)
